GIN4
Saccharomyces cerevisiae, YeastEnrichr library PPI Hubs BioGRID 2018

Set type: interaction partners of the named gene

Genes (94):
ACF4, AIM44, ANB1, ARP8, ARV1, BCK1, BNI5, BNR1, CBF5, CCR4, CCT6, CDC10, CDC11, CDC12, CDC14, CDC28, CDC3, CLB3, CMS1, COX4, CRZ1, CSE4, DHH1, DOT5, DSN1,
ECO1, ELM1, ESF1, FMP32, FPK1, GCD1, GIC1, GIN4, GRX1, GSY2, HFD1, HHT1, HHT2, HSL1, HSP26, IMH1, ISW1, IVY1, MAK10, MBR1, MDM36, MGE1, MID2, MKK1, MMS22,
MPD1, MPD2, MPT5, NAB2, NAP1, NBP2, NCA2, NDL1, NIP100, NIS1, NOP1, NUF2, NUP53, PDR12, PDS5, PRI1, PSG1, PTC1, PTC4, PUF2, PUF3, RAD53, RDS2, REI1, RIM11,
RNA1, RPF1, SAS10, SAW1, SBP1, SEC11, SEC13, SEC2, SEG1, SHS1, SPC19, STE50, UBC8, VAM6, VPS75, YGR017W, YLL054C, YLR031W, YLR345W
